Organism: Rattus norvegicus
Source: miEAA, miRWalk GO mature

microRNAs (4):
- rno-miR-150-5p
- rno-miR-290
- rno-miR-328a-3p
- rno-miR-342-3p

microRNA set: GO0006612 protein targeting to membrane
